GO term: kinase inhibitor activity
Species: Dictyostelium discoideum
Database: Gene Ontology annotations
Description: Binds to and stops, prevents or reduces the activity of a kinase.
Identifier: GO:0019210
Parent terms: is a enzyme inhibitor activity; is a kinase regulator activity
Child terms with annotated genes: protein kinase inhibitor activity (10)
Aspect: molecular function
Evidence codes: IBA biological aspect of ancestor

Genes annotated directly (1):
- DDB_G0268786 (hypothetical protein): enables, IBA

Further genes annotated to more specific terms (10):
rasD pkaR DDB_G0282851 pdeE DDB_G0271728 pdeD acbA gefA DDB_G0274505 pkaC
